Organism: Rattus norvegicus
Source: Alliance of Genome Resources disease annotations
Evidence codes: IEA electronic annotation

Associated genes (3):
- Eftud2 (elongation factor Tu GTP binding domain containing 2): implicated via orthology, IEA based on EFTUD2 (Hsa)
- Gstm1 (glutathione S-transferase mu 1): implicated via orthology, IEA based on GSTM1 (Hsa)
- Gstm2 (glutathione S-transferase mu 2): implicated via orthology, IEA based on GSTM1 (Hsa)

Further genes annotated to more specific terms (6):
- Ctnna3 (catenin alpha 3)
- Gli2 (GLI family zinc finger 2)
- Hnf1b (HNF1 homeobox B)
- Nog (noggin)
- Shh (sonic hedgehog signaling molecule)
- Sox2 (SRY-box transcription factor 2)

Disease: esophageal atresia
Congenital abnormality characterized by the lack of full development of the ESOPHAGUS that commonly occurs with TRACHEOESOPHAGEAL FISTULA. Symptoms include excessive SALIVATION; GAGGING; CYANOSIS; and DYSPNEA.
Identifier: DOID:10485
Synonyms: congenital atresia of esophagus; congenital imperforate esophagus; Esophageal Atresias; imperforate esophagus; oesophageal atresia
Parent terms: is a esophageal disease; is a Digestive System Abnormalities
Child terms with annotated genes: esophageal atresia/tracheoesophageal fistula (5); syndromic microphthalmia 3 (1)
